# negative regulation of mitochondrial outer membrane permeabilization involved in apoptotic signaling pathway

Organism: Drosophila melanogaster
Source: Gene Ontology annotations
Aspect: biological process
Evidence codes: ISS sequence or structural similarity

Any process that stops, prevents or reduces the frequency, rate or extent of mitochondrial outer membrane permeabilization involved in apoptotic signaling pathway.

Genes annotated directly (1):
- Tango9 (Transport and Golgi organization 9): involved in, ISS

Identifier: GO:1901029
Synonyms: down regulation of mitochondrial outer membrane permeabilization; down regulation of MOMP; down-regulation of mitochondrial outer membrane permeabilization; down-regulation of MOMP; downregulation of mitochondrial outer membrane permeabilization; downregulation of MOMP
Parent terms: is a negative regulation of organelle organization; is a negative regulation of mitochondrial membrane permeability; is a regulation of mitochondrial outer membrane permeabilization involved in apoptotic signaling pathway; is a negative regulation of apoptotic signaling pathway
Regulates: negatively regulates mitochondrial outer membrane permeabilization
